Organism: Methylotuvimicrobium buryatense 5GB1
Source: iModulonDB, dataset modulome
Method: independent component analysis of an RNA expression compendium
Expression variance explained: 0.06%

Member genes:
- EQU24_RS00625
- EQU24_RS00645
- EQU24_RS02055: TonB-dependent receptor [Inorganic ion transport and metabolism]
- EQU24_RS12825: type II toxin-antitoxin system HicB family antitoxin [Function unknown]
- EQU24_RS21805: hypothetical protein

iModulon: 26 iModulon
Category: Uncharacterized
